Organism: Homo sapiens
Source: Harmonizome dataset HMDB Metabolites of Enzymes
Set type: metabolite
Association: protein-metabolite associations by manual literature curation
Measurement: association by literature curation

Genes (34):
CETP LIPF CES1 MOGAT1 MGLL PNPLA4 LPL SLC27A1 MOGAT3 PNLIP DGAT1 P4HB LIPG DGAT2 LIPC PNPLA3 LIPE LIPA APOA4 MOGAT2 CEL PNLIPRP2 PLB1 APOB CPT1A
APOE PNLIPRP1 CD36 MTTP APOA5 APOC3 CPT1B APOA1 CPT2

Gene set: TG(14:1(9Z)/18:4(6Z,9Z,12Z,15Z)/20:4(5Z,8Z,11Z,14Z))
Link: http://www.hmdb.ca/metabolites/HMDB48288
